Organism: Escherichia coli K-12
Source: Gene Ontology annotations
Aspect: biological process
Evidence codes: IBA biological aspect of ancestor; IDA direct assay; IEA electronic annotation; IMP mutant phenotype

Genes annotated directly (7):
- dxr (1-deoxy-D-xylulose 5-phosphate reductoisomerase): acts upstream of or within, IMP PMID:11274098 | involved in, IDA PMID:10787409; IEA
- dxs (1-deoxy-D-xylulose-5-phosphate synthase): acts upstream of or within, IMP PMID:11163766 | involved in, IBA; IEA
- ispD (2-C-methyl-D-erythritol 4-phosphate cytidylyltransferase): involved in, IEA
- ispE (4-(cytidine 5'-diphospho)-2-C-methyl-D-erythritol kinase): involved in, IEA
- ispF (2-C-methyl-D-erythritol 2,4-cyclodiphosphate synthase): involved in, IEA
- ispG ((E)-4-hydroxy-3-methylbut-2-enyl-diphosphate synthase (flavodoxin)): acts upstream of or within, IMP PMID:11163766; IMP PMID:11274098 | involved in, IBA; IEA
- ispH (4-hydroxy-3-methylbut-2-enyl diphosphate reductase): acts upstream of or within, IMP PMID:11418107 | involved in, IEA; IBA

Complexes and other annotated entities (1):
- DXP reductoisomerase complex: involved in, IDA PMID:10787409

GO term: isopentenyl diphosphate biosynthetic process, methylerythritol phosphate pathway
The chemical reactions and pathways resulting in the formation of isopentenyl diphosphate by the methylerythritol phosphate pathway, also known as the mevalonate-independent pathway. Isopentenyl diphosphate (IPP) is the fundamental unit in isoprenoid biosynthesis and is produced from pyruvate and glyceraldehyde 3-phosphate via intermediates, including methylerythritol 4-phosphate.
Identifier: GO:0019288
Synonyms: isopentenyl diphosphate anabolism, mevalonate-independent pathway; isopentenyl diphosphate biosynthesis, mevalonate-independent; isopentenyl diphosphate biosynthesis, non-mevalonate pathway; isopentenyl diphosphate biosynthetic process via 1-deoxy-D-xylulose 5-phosphate; isopentenyl diphosphate biosynthetic process, MEP pathway; isopentenyl diphosphate biosynthetic process, mevalonate-independent
Parent terms: is a isopentenyl diphosphate biosynthetic process; is a glyceraldehyde-3-phosphate metabolic process
